potassium channel inhibitor activity
Xenopus tropicalis, Gene Ontology annotations

Binds to and stops, prevents, or reduces the activity of a potassium channel.

Identifier: GO:0019870
Parent terms: is a ion channel inhibitor activity; is a potassium channel regulator activity
Aspect: molecular function
Evidence codes: IBA biological aspect of ancestor

Genes annotated directly: enables, IBA (4):
wnk2 wnk3 wnk4 wnk1
